# gluconolactonase activity

Organism: Macaca mulatta
Source: Gene Ontology annotations
Aspect: molecular function
Evidence codes: IBA biological aspect of ancestor; IEA electronic annotation

Catalysis of the reaction: D-glucono-1,5-lactone + H2O = D-gluconate.

Genes annotated directly (1):
- RGN (regucalcin): enables, IBA; IEA

Identifier: GO:0004341
Parent terms: is a carboxylic ester hydrolase activity
